ISL1
Mus musculus, Enrichr library JASPAR PWM Mouse 2025

Set type: genes with a predicted binding motif of a transcription factor near the promoter
Resource: https://jaspar.elixir.no/

Genes (701):
Sgcg, Dcp2, OR8G5, Mpp4, Or2h1, SPIN2B, Tceal7, Slc9a5, Scn7a, Tnfrsf11b, Serpina9, Atf6, B4galt3, Fgf6, Havcr1, Or2l13, Dpm2, Trmt10c, Pfn3, Mmp3, Cep131, Mss51, Lrrc55, Ccdc187, Trak2,
Pcdhb3, Ccl27a, Msto1, H4C15, Eif1ax, OR4C16, Svs3a, Oas1b, Lrrtm4, SUPT20HL2, Slc4a5, Mrgprx1, DNAH7, Bdnf, Ppp1r3g, Tinagl1, Bbs5, Nfib, DEFB132, SLC22A9, Tes, Kyat1, Or4s2, Gfral, Cpa5,
Or4c11, Aqp6, Prnp, Or5k3, Krt33a, Nxf2, Cacna1d, Eme2, Slc25a45, KRTAP10-11, Amacr, Pde4d, Hspa14, Hsd17b3, OR4A16, Mlh3, Cst3, Klk1, Mrps10, Prss2, Tmem72, Tm9sf2, Alyref, CES2, Spam1,
Or52n2, Uba1, Cped1, Spata13, OR2AK2, SSX4B, Prr7, Pzp2, OR5B2, B3gnt8, Vwa5a, CRIPTO3, OR7G2, Vma21, Ccdc178, Ints11, Cdcp2, Dhfr, Fdft1, Lrrc19, Zcchc10, KRTAP4-3, Tmed9, Tmem273, Teddm1a,
OR51C1, Ptp4a1, STON1-GTF2A1L, OR5P2, Higd1c, Pcdhb5, Cep120, Or4b1, Pik3c3, Pgbd1, Fkbp9, Mrps34, Tsen2, Faim, Zar1, SPATA31F1, OR2AJ1, Abca12, Or2a25, OR7E24, Ccr3, Dmtf1, Galnt18, Pmpcb, Hook3,
Pycr2, Akr1c6, Aqp9, Aup1, Oc90, Mageb5, Crnn, Slc28a2, OR2T5, Abcc12, Musk, CYP4F8, Zmpste24, Ca9, Sema5a, Lgals12, Klk5, Aoc1, Plau, Fpr2, OR5A2, Mff, Selenos, Hnf1a, Edn3,
ZNF845, Tubb2b, Sall3, Sp8, Or2d2, Fam240b, Bloc1s6, Dnah5, OR10AG1, Fbxw20, Npr2, Rplp1, SERPINA1, Irgm1, Sltm, Ppp1r14a, Dpp4, KRTAP4-5, Mtln, Cptp, Dut, Grk5, Rtl8c, OR8G3, Nr1h2,
FAM9B, Nox3, Wdr11, Ilkap, Slc11a2, Aspm, Sct, Or10w1, Ddx50, Muc6, Nudt12, Awat2, Or8k3, Top2a, Rdh5, Zfp462, Or6n1, Zfp697, Calb1, Bex2, Cdh17, Lrrc14, OR2AP1, VN1R4, Prc1,
Tbca, Nsdhl, Ankrd22, Pex12, Bmp10, Arhgef16, Agbl5, LILRB5, Or4e1, Cnga1, Luc7l, Vps72, Heatr4, Tas1r2, Zfp775, Cdh23, Itgb4, Crybg2, Zfp1, OR14A2, Or1n1, Ankrd13a, ZNF233, Tgm6, Brf2,
Dym, Il6, Rgs18, Cdc14a, Acbd5, Spata9, Mtmr6, Lrrc52, Odaph, Copg1, OR5W2, Klhdc8b, Defa6, Eif4e, Srp54a, Clec2d, Ptgds, Topors, Or5an1, Dcun1d1, Mdh1b, Or10x1, Ccr2, Sepsecs, Tm9sf4,
Cpa4, UBE2L5, Onecut2, Ube2v2, Efemp1, Ttyh1, Fam133b, Asb18, Clu, Scp2d1, Avil, Asb12, Glipr1l1, Mgat4c, Tmem144, Klrc1, Pus10, Tie1, Or4f17, PRAMEF7, Meltf, Sdr42e1, TNFRSF10D, Igsf6, Rpp38,
Or2a14, Sbsn, Plp2, Rnase12, Arhgap28, Pitrm1, Capza1, Gstt2, Or52w1, Sec63, Plppr5, Spint4, Necab2, Alox8, Spmip1, H2ab2, ZNF429, Hoatz, Stk35, Srrm2, St6galnac6, PPP1R2B, SERF1A, Or6c6, Vamp3,
Slc24a1, OR10H2, Or6k2, LY6S, Zfp652, Wdr73, Zglp1, Cybb, Zc2hc1b, Cpa1, Etv3l, Hhla1, Xirp2, Tmem45a, Dcp1b, Pnn, Dmd, Chd4, Nudt19, Sult2a1, Slc4a4, Rubcnl, Pcdh9, Rcor1, Ifna7,
Pcgf1, Sirpb1a, ZNF180, Tmod1, Scgb3a1, Dync1li1, Ccdc78, Lrrc69, MIURF, REG1B, OR7A17, Pdcd10, Vim, Pigs, Potefam1, Tarbp2, Gsdma, Cuedc2, Mindy4, LOC107987479, Prl, Atf7ip2, Mst1r, Acbd7, S100a6,
Pomgnt2, OR14C36, Urb1, Mapre2, Or8d2, Nlrp9b, Galnt11, Wdr44, Sp2, Gapdh, Plpp6, Ubl4a, Ace2, Cables1, Msrb2, Or2ag2, Ahsp, Gsdmc, Peds1, Gpr143, B3gnt5, Gstm1, Rab13, Stx7, Jph3,
Cd300lf, Or5d16, Cd79b, Ugt1a7c, Or51e2, Lynx1, Serinc2, Mogs, Hcfc2, Nxt2, Nxf1, Pde6g, MS4A6A, H2al3, Glipr1l2, Rhod, Aebp2, Pex11g, Stoml3, CLEC4C, Rngtt, Neu4, CEACAM21, Gapt, Mmrn1,
Zfp661, Wdr5b, Hmx3, Ftsj1, Dvl2, OR4X2, Kat2a, Klrb1, Kcne4, Pde8b, Jam2, Prkar1b, Gltpd2, Cdkl2, Lpcat4, Suclg1, Pdgfra, Pfkfb4, Scfd1, Or10a3, Naa20, Or6x1, ALPP, Or4k15, Pm20d1,
Ear3, Eif4a3, CLDN34, Mtmr2, OR7D4, Tmpo, Rsrc2, RASA4B, Dll3, ATP5MGL, Ubl5, Clec9a, Gal3st3, Angptl8, MAGED4, Pef1, DYNLT1, Csta1, Or4n5, Kcnh8, VN1R5, Smim44, Mrps5, Cdnf, Nr4a2,
Arhgap36, Bcl2l15, Msantd7, OR2J2, Golt1a, Ctdspl2, Il1b, Apoh, Or4c15, Evx1, Ahcy, Or5al1, Zfp827, Huwe1, TCP10L, OR5K4, Sntg2, Ppp1r3a, Med12, Uqcr10, Or52e4, Ces1g, Vbp1, Or52n5, CCL21,
LIMS3, Cygb, Wdr35, Nefl, Vrk3, Kcnj13, Hsd3b1, Aimp2, Eps8l3, Tmem177, Phf3, TCL1B, Rnase13, Efr3b, Drd3, OR5P3, DEFB105B, Cetn2, Slc2a10, Slc5a8, Trp53rkb, ZNF780A, Pdcl3, Or2w3, Prkcq,
Dnajc3, H2bc4, Adgb, Oaz1, Or10q1, Ptgr2, Fezf2, PRR23B, Dtwd2, Cd200r1, Nipal2, Ccdc42, Slc24a5, CYP4F12, Msantd5, Tff3, Pln, Nucks1, Aebp1, Bfsp2, Cog4, Acot1, Jakmip1, Mesp2, SPDYE21,
Parp16, Nod2, Pglyrp2, Rfpl4b, SCGB2A1, Adig, Sh2d1b1, OR8H3, Pi16, Sclt1, Tufm, Ccdc141, TAS2R10, Ninj2, Rassf3, Crisp3, Colq, Irf9, Unc93a, Phf11, Or11h4, Ppp1r1c, Iffo2, Pou2af1, Mfsd11,
Sf3b3, Cd1d1, Chia1, Saa4, Cox5b, Kcna7, Micu3, Slc38a1, Ets2, RBMY1D, Rhag, Filip1l, Anp32a, DEFB4B, Nostrin, Acad8, Aadacl4, Rpl39, Rnf150, Tas2r146-ps1, Adck1, OR5T3, RFPL4AL1, Or5i1, Kif3c,
Col4a6, MAGEC3, Or8d1, OR1A2, Fam187a, Crispld1, Nsfl1c, ZG16B, Mat2b, Rdh16, Banp, OR4C46, FCGR2C, Ifit1bl2, Ang, Drgx, Slc38a5, SERPINB3, Xab2, Art4, Klf1, Dnpep, Pirt, TRIM6-TRIM34, Or5d3,
Mettl9, Tafa1, Prdm8, Syt3, Adgrf1, Eef1akmt2, Fgl1, Arrdc3, Errfi1, Or5b12, Akr1d1, Traf3, SERPINA3, CYP2A7, Gad1, Sytl3, Or10d3, Bcl11b, Grxcr2, Slc7a8, Cd300c, Tmem207, Map3k7, Obp2b, Or2t35,
HBE1, Pcyox1, Cstf2, Cylc2, TAS2R14, Tex13b, Scn10a, KRTAP13-3, SLC9C2, Nps, Sycp2, Fam222b, Tmem247, Snrpn, Mageb6-ps, Plg, Trim5, Hmcn2, Fam50b, Atp5mc2, Or10c1, OR7G1, ZNF34, Crybb2, Clrn2,
Spic, Or5b3, Mki67, Or52n1, Uncx, Clps, Hoxa5, OR5T2, Dsg1a, Usp18, Ankrd37, Agbl3, Tgm4, Cfap54, CYP3A5, OR5H15, Il36g, Or8b12, P2ry14, Dip2b, Cers1, Serpinb6a, Gnl3l, Clec12a, Pmch,
Spop, Cnga2, Serpinb9, Ankrd6, Itih3, Dbh, Cacnb1, Pnpla8, Lsamp, Fcer2a, Tex19.1, Insc, Plaat3, Ugt2a2, Magea10, Erbb3, Sycp3, Rpl29, Nlrp1a, Dnaaf5, Aurkaip1, Peak1, Nudt21, Wnt10b, Ddx46,
Rhoj
